Organism: Homo sapiens
Source: miEAA, miRPathDB GO Biological process mature

microRNAs (3):
- hsa-miR-3659
- hsa-miR-206
- hsa-miR-1-3p

microRNA set: positive regulation of cation transmembrane transport
